Organism: Xenopus laevis
Source: Alliance of Genome Resources disease annotations
Evidence codes: IEA electronic annotation

Associated genes (7):
- col2a1.L (collagen, type II, alpha 1 L homeolog): implicated via orthology, IEA based on COL2A1 (Hsa)
- col2a1.S (collagen, type II, alpha 1 S homeolog): implicated via orthology, IEA based on COL2A1 (Hsa)
- col9a1.L (collagen, type IX, alpha 1 L homeolog): implicated via orthology, IEA based on COL9A1 (Hsa)
- col9a2.L (collagen, type IX, alpha 2 L homeolog): implicated via orthology, IEA based on COL9A2 (Hsa)
- col9a2.S (collagen, type IX, alpha 2 S homeolog): implicated via orthology, IEA based on COL9A2 (Hsa)
- col9a3.L (collagen, type IX, alpha 3 L homeolog): implicated via orthology, IEA based on COL9A3 (Hsa)
- col9a3.S (collagen, type IX, alpha 3 S homeolog): implicated via orthology, IEA based on COL9A3 (Hsa)

Disease: Stickler syndrome
A syndrome that is characterized by a distinctive facial appearance, eye abnormalities, hearing loss, and joint problems.
Identifier: DOID:0080046
Parent terms: is a syndrome; is a connective tissue disease
Child terms with annotated genes: Stickler syndrome 1 (2)
